Organism: Homo sapiens
Source: Enrichr library Cancer Cell Line Encyclopedia
Set type: genes highly expressed in a cancer cell line relative to other lines
Resource: https://portals.broadinstitute.org/ccle/home

Genes (309):
AAK1, ABCA13, ABCA17P, ABCC9, ACP3, ADAMTSL4, ADGRE2, AGBL2, ALK, ALPK1, ANKRD35, AQP9, ARID5A, ARMC12, ARNT, ASB7, BATF, BATF3, BPESC1, BRICD5, C10orf67, C1orf94, C1RL-AS1, C9orf72, CACNA1C,
CACNA2D2, CACNA2D3, CACNA2D4, CAPN14, CARD8, CCDC125, CCDC169, CCDC3, CCNA1, CD1D, CD226, CD274, CD300C, CD3D, CD4, CD74, CD93, CEP68, CFAP46, CFAP53, CFAP57, CFI, CHCT1, CLDN14, CLEC16A,
CLEC4F, CMAHP, COX6B2, CRTAC1, CSF1R, CSMD2, CSNK1G1, CST7, CUL2, CXorf65, DGKG, DMBX1, DMC1, DMGDH, DMRT1, DMWD, DNAH12, DRC9, DRD5, EFCAB13, EGFEM1P, ERCC6L2, ERI1, ERMN, EXOC2,
FAM161B, FAM209A, FAM209B, FAM234A, FAM90A1, FASLG, FIGLA, FLG2, FLJ21369, FLRT1, FLYWCH1, FLYWCH2, FURIN, FUT7, GALM, GBP4, GK, GLT1D1, GPLD1, GPR132, GPR183, GPR84, GPR85, GRM1, GTSF1L,
GUCA1B, GVINP1, GZMA, GZMB, H6PD, HAL, HAR1A, HAVCR2, HCG4B, HCK, HCST, HDC, HLA-DOA, HLA-DPB1, HLA-DQA1, HLA-DQB1, HLX, HMHB1, HSD11B1, HTRA3, IGHV1-2, IL18R1, IL18RAP, IL1R2, IL21R,
IL22, IL22RA2, IL23R, IL26, IL2RA, IL2RB, IL31RA, IL36R, INSL3, INTS10, INTU, IPCEF1, IRF5, ITGAX, JAK3, JAKMIP1, JMY, KBTBD12, KCND1, KDM4C, KDSR, KHDC3L, KIRREL2, KLHL6, LCMT1,
LEMD1, LIMK2, LINC00173, LINC00184, LINC00304, LINC00921, LINC01588, LINC02693, LOC100130357, LOC100130691, LOC100131733, LOC100505487, LOC100505500, LOC100505564, LOC100505794, LOC100506059, LOC100506189, LOC100506229, LOC100506476, LOC100506546, LOC100506762, LOC100506834, LOC100507162, LOC100507186, LOC100507322,
LOC100507331, LOC100507364, LOC100507390, LOC283588, LOC284561, LOC284751, LOC338739, LOC386597, LOC644135, LOC647323, LOC728606, LOC731424, LPAL2, LRG1, LRTM2, LY86-AS1, MAK, MAP3K20-AS1, MC1R, MCTP2, METTL25B, MIAT, MIR29C, MIR646HG, MRPL9,
MSRB2, MYBPC2, MYO1F, MYO1G, MYO3B, NAMPT, NBR2, NDP, NDST2, NFIL3, NINJ2, NKG7, NOD2, NTRK1, OLAH, OSM, OTOGL, OTUD1, PARP11, PCDHGC4, PDCL2, PDE4DIP, PGAP1, PGS1, PHYKPL,
PLA2G2D, POLR2J4, POMC, POPDC1-AS1, POU5F2, PPM1N, PPP2R2B, PRF1, PRPF3, PRSS30P, PSTPIP1, RAB33A, RAET1E, RAPGEF4, RASAL3, RBMXL2, RCAN2, REM2, RFPL3S, RGL4, RGS6, RHEBL1, ROR2, RORA, RORC,
RPRD2, RUBCNL, RYR2, SAXO1, SEC31B, SH2D1B, SH2D2A, SHOC1, SIRPG, SLA, SLAMF8, SLC19A3, SLC26A4, SMG1, SMIM43, SNX20, SNX27, SOCS1, SP140, SPAG5-AS1, SPATA41, STON1, STRIP2, STX11, SYN1,
SYTL3, TARS3, TDRD9, TDRKH, TEX19, TEX29, THPO, THUMPD1, TLE3, TM6SF1, TMEM163, TMEM260, TMEM71, TMPRSS11D, TMPRSS3, TNFRSF8, TOGARAM2, TPRG1, TRAF3IP3, TREM1, TRPC3, TSHZ2, TSLP, UBFD1, USP32,
USP36, UTS2B, WNT3, ZAP70, ZBED2, ZBTB43, ZBTB46, ZC3H3, ZFYVE28

Gene set: KARPAS299 HAEMATOPOIETIC AND LYMPHOID TISSUE
